Gene set: MP_ABNORMAL_SUPERIOR_COLLICULUS_MORPHOLOGY
Species: Mus musculus
Database: MSigDB 2026.2.Mm, Mammalian Phenotype Ontology
Description: any structural anomaly of the paired superior eminence of the mesencephalic tectum that is involved in auditory processing
Exact source: MP:0000904

Members (21):
- Gli3 (GLI-Kruppel family member GLI3)
- Lmx1b (LIM homeobox transcription factor 1 beta)
- Pomgnt1 (protein O-linked mannose beta 1,2-N-acetylglucosaminyltransferase)
- Cd247 (CD247 antigen)
- Dyrk1a (dual-specificity tyrosine phosphorylation regulated kinase 1a)
- Ngfr (nerve growth factor receptor (TNFR superfamily, member 16))
- Tal2 (T cell acute lymphocytic leukemia 2)
- Chrnb2 (cholinergic receptor nicotinic beta 2 subunit)
- Tenm2 (teneurin transmembrane protein 2)
- Magee2 (MAGE family member E2)
- En1 (engrailed 1)
- Kcnq2 (potassium voltage-gated channel, subfamily Q, member 2)
- Suz12 (SUZ12 polycomb repressive complex 2 subunit)
- Pou4f2 (POU domain, class 4, transcription factor 2)
- Strbp (spermatid perinuclear RNA binding protein)
- Vac14 (Vac14 homolog (S. cerevisiae))
- Ap3b1 (adaptor-related protein complex 3, beta 1 subunit)
- Pdzd8 (PDZ domain containing 8)
- Fkrp (fukutin related protein)
- Otx1 (orthodenticle homeobox 1)
- Ireb2 (iron responsive element binding protein 2)
